# AADN04002678.1

Organism: Gallus gallus
Source: miEAA, miRBase Chromosomes precursor

microRNAs (1):
- gga-mir-7478
